Disease: Jeune thoracic dystrophy
Species: Homo sapiens
Database: DisGeNET, all sources
UMLS: C0265275
Class: Disease or Syndrome

Score 0.3 or more (11):
IFT140, TTC21B, DYNC2H1, DYNC2I1, DYNC2I2, IFT80, WDR19, CEP120, IFT172, CFAP410, DYNC2LI1

Score 0.1 to 0.3 (12):
- SMARCAD1 (SNF2 related chromatin remodeling ATPase with DExD box 1)
- KIAA0586 (KIAA0586)
- KIAA0753 (KIAA0753)
- IFT81 (intraflagellar transport 81)
- WDR35 (WD repeat domain 35)
- LBR (lamin B receptor)
- IFT54 (intraflagellar transport 54)
- FLVCR1 (FLVCR choline and heme transporter 1)
- RNF111 (ring finger protein 111)
- SLTM (SAFB like transcription modulator)
- EVC2 (EvC ciliary complex subunit 2)
- TTC21B-AS1 (TTC21B antisense RNA 1)

Score below 0.1, mostly text-mined (6):
ATD MATN3 IMMT CSPP1 UCN2 DYNLT2B
